Organism: Mus musculus
Source: Enrichr library MGI Mammalian Phenotype Level 4 2024
Set type: genes associated with a phenotype
Resource: http://www.informatics.jax.org/

Genes (20):
- Cav1 (caveolin 1, caveolae protein)
- Skil (SKI-like proto-oncogene)
- Esr2 (estrogen receptor 2 (beta))
- Cdkn2c (cyclin dependent kinase inhibitor 2C)
- Mybl1 (Myb proto-oncogene like 1)
- Dgat1 (diacylglycerol O-acyltransferase 1)
- Pgr (progesterone receptor)
- Med1 (mediator complex subunit 1)
- Stat6 (signal transducer and activator of transcription 6)
- Mrtfa (myocardin related transcription factor A)
- Chuk (conserved helix-loop-helix ubiquitous kinase)
- Slc30a2 (solute carrier family 30 (zinc transporter), member 2)
- Foxb1 (forkhead box B1)
- Cebpd (CCAAT/enhancer binding protein delta)
- Sfn (stratifin)
- Neat1 (nuclear paraspeckle assembly transcript 1 (non-protein coding))
- Gpat4 (glycerol-3-phosphate acyltransferase 4)
- Brca1 (breast cancer 1, early onset)
- Erbb3 (erb-b2 receptor tyrosine kinase 3)
- Mir193b (microRNA 193b)

Gene list: Abnormal Mammary Gland Epithelium Morphology MP:0009504
